normal cell surface pyruvylated galactose level
Schizosaccharomyces pombe, PomBase single-locus phenotype annotations

A cell phenotype observed in the vegetative growth phase of the life cycle in which the amount of 4,6-pyruvylated D-galactose (4,6-O-[(1R)-1-carboxyethylidene]-D-galactose) measured at the cell surface is normal (i.e. indistinguishable from wild type). The cell surface refers to the external part of the cell wall and/or plasma membrane.

Identifier: FYPO:0004012
Synonyms: normal cell surface 4,6-4,6-O-[(1R)-1-carboxyethylidene]-D-galactose level; normal cell surface 4,6-pyruvylated D-galactose level; normal cell surface PvGal level; normal cell surface pyruvylated galactose level during vegetative growth; normal level of pyruvylated galactose at cell surface
Parent terms: is a normal level of substance in cell during vegetative growth

Genes whose perturbation gives this phenotype (2):
- mbx2 (MADS-box transcription factor): mbx2delta (deletion, Other) PMID:22180499
- pet3 (phosphoenolpyruvate transmembrane transporter Pet3): pet3delta (deletion, Substance quantification) PMID:25195688
